# ZNF829 (zinc finger protein 829)

Organism: Homo sapiens
Source: ChEA3 tissue library, liver
Content: genes co-expressed with the factor in samples of this tissue

Co-expressed genes (300):
ZNF766, ZNF793, ZNF382, RP11-307A17.2, RPS6KA5, ZNF101, LRRC74B, NANOG, ZNF891, CHST6, BCAS4, RP11-153M7.3, ZNF383, MGAT4C, ZNF506, TSPAN10, HTN1, KIR3DX1, ZNF283, IZUMO2, FAM227A, HELB, LRRC57, OR7D2, CHST12,
ZNF519, C2orf81, CCDC122, SLC35E3, MTRFR, SLC24A4, SLC9A4, ZNF568, RP11-586D19.1, NPFFR1, ZNF708, TMEM236, AC073065.3, RP5-1000K24.2, SMAD2, RP11-169L17.3, CYP4F8, MCF2L2, CTD-2554C21.2, PPP5D1P, ZNF347, DDX50P1, NOS1, DRAXIN, ORC4,
WDR93, ASTN2, ZNF583, ZNF850, RNFT2, CSPG4P12, SAG, OPRD1, RP11-9J18.1, ZNF43, ZFP82, SPC25, CFAP92, REXO1L1P, GSG1, AL023806.1, KCNA7, ODF2L, CCDC144BP, ZNF431, ZNF551, RP11-10O17.1, FSIP2, ZNF726, ATCAY,
ZNF91, CYB5R5, GLB1L3, KPNA5, ZBTB8B, MORN3, ZNF555, RP11-402K9.1, MLANA, ZNF8, CRLF3, LDHAL6CP, ZNF426, OPHN1, C4orf36, MRPS17P1, ZSCAN30, ZNF480, LA16C-431H6.6, CTD-2521M24.4, ZNF620, TBC1D8B, SLC14A2, LINC02898, ZC3H11D,
ZNF554, CCDC30, ZNF714, RP11-58E21.1, ACOT11, GRAMD4P3, CTD-2026D20.3, MIPOL1, EFCAB11, ACBD7, RP11-849H4.2, PUS7L, ZNF257, TMEM212, TMEM182, ZNF724, DISP2, INTU, NEDD4, DLEU1, AFG2A, ATP9B, ANKRD36, RAD51D, CDKAL1,
EFCAB3, SLC7A14, XRCC2, MOBP, SMG1P5, SSBP2, GUSBP3, WTIP, ZNF544, ZNF85, NOPCHAP1, TMEM67, GABPB2, LINC02210, RP4-701O16.5, ZNF567, KIAA2012, ZNF529, ZNF562, SPINK9, ZNF713, WDR31, HTN3, RP5-1063M23.3, ZNF571,
SLC26A8, SRGAP3, TBC1D32, WDR17, AGO3, POU5F2, NMNAT1, MMS22L, OLA1P3, ZNF586, METTL2B, EPB41L4A, TLCD3B, NOS2P3, MBD5, ASB3, DYNAP, ZNF200, ZNF585A, RGMA, KCNV1, ZNF273, ZNF543, ZNF490, ZNF736,
SLC60A2, ZNF492, SLC19A4P, ZNF549, ZNF430, TCF23, ZNF774, ZNF234, RP11-648O15.1, RPAP2, ZNF440, WDPCP, MCPH1, RP11-44D5.1, ZNF233, ZNF26, ZNF429, PHC3, VPS13B, SHISA9, TPH2, RP11-47I22.4, ADCY2, MRLN, USP49,
AK9, HLA-L, RP11-153I24.5, CACNG8, AC008132.13, FAM241A, CIMIP5, CYSLTR1, ATP1A4, ST8SIA5, PGM5P2, MED28, KMT2C, TOGARAM2, SIDT1, MAPKAPK5, GYG2P1, CCDC144A, ZNF556, ZNF260, FAM228B, KMT2E, CRACR2A, ASB18, ZNF791,
ZFP14, IZUMO1, DNAL1, ZKSCAN3, POLR2J3, ZNF595, GSTO2, TERB1, REV3L, KLHL33, ABRAXAS1, ARL17B, C8orf34, KIF6, ZNF264, TMEM116, ZNF169, PARP15, ZNF99, ADAMTSL3, ZC3H6, ZBTB25, THUMPD1, PCDHA4, ZNF665,
ZNF808, DPY19L2P2, ZNF141, OR4A14P, ZNF674, SHPRH, AC008072.1, APOL4, FTO, XKR5, DDHD1, AC156455.2, ZNF844, GK5, AL049794.1, METTL6, ZNF785, CYB5R4, ZNF716, LRRC36, SFT2D2, PEAK1, ZNF345, METTL8, AC007040.11,
PACRGL, ARID2, CFAP97D1, DMC1, AC073551.1, USP8, GBP6, EYS, TCEANC2, FRK, AP4S1, NEK5, DDX25, GLIPR1L2, BRWD1, MAB21L3, SPEF2, ZIK1P1, AC004813.1, CFAP54, TET2, MCM9, ANKRD62, LCLAT1, ZNF225
